Organism: Escherichia coli K-12
Source: Gene Ontology annotations
Aspect: biological process
Evidence codes: IEA electronic annotation; IMP mutant phenotype

Genes annotated directly (3):
- smf (protein Smf): involved in, IEA
- ygcO (putative 4Fe-4S cluster-containing protein): acts upstream of or within, IMP PMID:22497891
- ycjU (beta-phosphoglucomutase): acts upstream of or within, IMP PMID:22497891

Further genes annotated to more specific terms (4):
ycaI, ydcV, ydcS, sxy

GO term: DNA-mediated transformation
The direct uptake and incorporation of exogenous genetic material (DNA or RNA) into a cell from its surroundings through the cell envelope.
Identifier: GO:0009294
Synonyms: DNA mediated transformation
Parent terms: is a horizontal gene transfer
Child terms with annotated genes: DNA import into cell involved in transformation (3); establishment of competence for transformation (2)
